Organism: Rattus norvegicus
Source: Reactome, Enrichment Map gene sets
Note: members projected from human orthologs

Genes (12):
Ada, Adk, Ampd1, Ampd2, Ampd3, Aprt, Dck, Dguok, Gmpr, Gmpr2, Hprt1, Pnp

Pathway: Purine salvage
Identifier: 10183989
